Curated Gene Ontology annotations of one organism
Evidence codes: IPI physical interaction

protein binding (molecular function, GO:0005515)
- gag-pro-pol (Gag-Pol polyprotein): enables, IPI with UniProtKB:P29590 (occurs in PML body) PMID:22685230; enables, IPI with UniProtKB:Q60953 PMID:22685230

Organism: Moloney murine leukemia virus neuropathogenic variant ts1-92b
